Organism: Drosophila melanogaster
Source: Alliance of Genome Resources disease annotations
Evidence codes: IEA electronic annotation

Associated genes (1):
- nbs (nbs): implicated via orthology, IEA based on NBN (Hsa), Nbn (Mmu)

Disease: Nijmegen breakage syndrome
A syndrome characterized by chromosomal instability, microcephaly, growth retardation, immunodeficiency, cellular hypersensitivity to X-rays, and predisposition to cancer that has material basis in homozygous or compound heterozygous mutation in NBN on chromosome 8q21.3.
Identifier: DOID:7400
Synonyms: ataxia-telangiectasia variant 1; ataxia-telangiectasia variant V1; At-V1; autosomal recessive nonsyndromal microcephaly with normal intelligence; Berlin Breakage Syndrome; Immunodeficiency, Microcephaly, And Chromosomal Instability
Parent terms: is a autosomal recessive disease; is a syndrome; is a DNA Repair-Deficiency Disorders
